Organism: Danio rerio
Source: FishEnrichr library GO Biological Process 2018
Set type: genes annotated to a Gene Ontology biological process

Genes (33):
- cishb (cytokine inducible SH2 containing protein b)
- pik3cb (phosphatidylinositol-4,5-bisphosphate 3-kinase, catalytic subunit beta)
- pik3ca (phosphatidylinositol-4,5-bisphosphate 3-kinase, catalytic subunit alpha)
- efr3bb (EFR3 homolog Bb (S. cerevisiae))
- pik3cd (phosphatidylinositol-4,5-bisphosphate 3-kinase, catalytic subunit delta)
- pik3r2 (phosphoinositide-3-kinase, regulatory subunit 2 (beta))
- socs1a (suppressor of cytokine signaling 1a)
- hycc1 (hyccin PI4KA lipid kinase complex subunit 1)
- pik3c2b (phosphatidylinositol-4-phosphate 3-kinase, catalytic subunit type 2 beta)
- ttc7b (tetratricopeptide repeat domain 7B)
- si:rp71-17i16
- socs4 (suppressor of cytokine signaling 4)
- socs6a (suppressor of cytokine signaling 6a)
- cisha (cytokine inducible SH2 containing protein a)
- pik3c3 (phosphatidylinositol 3-kinase, catalytic subunit type 3)
- pik3r1 (phosphoinositide-3-kinase, regulatory subunit 1 (alpha))
- pik3r3a (phosphoinositide-3-kinase, regulatory subunit 3a (gamma))
- socs6b (suppressor of cytokine signaling 6b)
- pi4kb (phosphatidylinositol 4-kinase, catalytic, beta)
- pik3cg (phosphatidylinositol-4,5-bisphosphate 3-kinase, catalytic subunit gamma)
- zgc:158659 (zgc:158659)
- pi4k2a (phosphatidylinositol 4-kinase type 2 alpha)
- pi4kab (phosphatidylinositol 4-kinase, catalytic, alpha b)
- socs7 (suppressor of cytokine signaling 7)
- pik3c2a (phosphatidylinositol-4-phosphate 3-kinase, catalytic subunit type 2 alpha)
- ttc7a (tetratricopeptide repeat domain 7A)
- socs2 (suppressor of cytokine signaling 2)
- pik3c2g (phosphatidylinositol-4-phosphate 3-kinase catalytic subunit type 2 gamma)
- pi4kaa (phosphatidylinositol 4-kinase, catalytic, alpha a)
- socs3a (suppressor of cytokine signaling 3a)
- pi4k2b (phosphatidylinositol 4-kinase type 2 beta)
- pik3r3b (phosphoinositide-3-kinase, regulatory subunit 3b (gamma))
- si:ch211-25d12

Set: phosphatidylinositol phosphorylation (GO:0046854)
